# execution phase of apoptosis

Organism: Xenopus laevis
Source: Gene Ontology annotations
Aspect: biological process
Evidence codes: IEA electronic annotation; ISS sequence or structural similarity

A stage of the apoptotic process that starts with the controlled breakdown of the cell through the action of effector caspases or other effector molecules (e.g. cathepsins, calpains etc.). Key steps of the execution phase are rounding-up of the cell, retraction of pseudopodes, reduction of cellular volume (pyknosis), chromatin condensation, nuclear fragmentation (karyorrhexis), plasma membrane blebbing and fragmentation of the cell into apoptotic bodies. When the execution phase is completed, the cell has died.

Genes annotated directly (5):
- casp3.2.S (caspase 3, gene 2 S homeolog): acts upstream of or within, IEA
- aifm3.L (AIF family member 3 L homeolog): acts upstream of or within, ISS PMID:15764604
- casp7.L (caspase 7 L homeolog): acts upstream of or within, IEA
- taok1.S (TAO kinase 1 S homeolog): acts upstream of or within, ISS
- taok1.L (TAO kinase 1 L homeolog): acts upstream of or within, ISS

Further genes annotated to more specific terms (1):
dffb.S

Identifier: GO:0097194
Synonyms: execution phase of apoptotic process
Parent terms: is a cellular process; part of apoptotic process
Child terms with annotated genes: cellular component disassembly involved in execution phase of apoptosis (1)
